GO term: response to salt
Species: Gallus gallus
Database: Gene Ontology annotations
Description: Any process that results in a change in state or activity of a cell or an organism (in terms of movement, secretion, enzyme production, gene expression, etc.) as a result of a salt stimulus.
Identifier: GO:1902074
Parent terms: is a response to chemical
Child terms with annotated genes: cellular response to salt (4); response to sodium arsenite (5); response to sodium phosphate (4)
Aspect: biological process
Evidence codes: IEA electronic annotation

Genes annotated directly (2):
- NPR2 (natriuretic peptide receptor 2): involved in, IEA
- SLC12A3 (solute carrier family 12 member 3): involved in, IEA

Further genes annotated to more specific terms (9):
- A0A8V0XAB0
- ALPL (alkaline phosphatase, biomineralization associated)
- ANKH (ANKH inorganic pyrophosphate transport regulator)
- EDNRB (endothelin receptor type B)
- FGF23 (fibroblast growth factor 23)
- HSF1 (heat shock transcription factor 1)
- HSF2 (heat shock transcription factor 2)
- MAPK13 (mitogen-activated protein kinase 13)
- ZC3H12A (zinc finger CCCH-type containing 12A)
